lamina receptor cell
Drosophila melanogaster, FlyBase phenotype annotations (phenotypic class, or the anatomical structure affected)

Genes whose perturbation gives this phenotype (1):
- spin (spinster): spin<11F5> (supernumerary, somatic clone) PMID:15998804; spin<E14.1> (supernumerary, somatic clone) PMID:15998804; spin<N> (supernumerary, somatic clone) PMID:15998804
